Phenotype: low preference for an addictive substance
Species: Mus musculus
Database: Mouse Genome Informatics, Mammalian Phenotype annotations of single-gene genotypes
Description: reduced behavioral response induced by a foreign compound, such as low consumption preference, low induced hyperactivity or stereotypic behavior
Identifier: MP:0012341
Parent terms: is a preference for addictive substance

Genes whose perturbation gives this phenotype (1):
- Hcrtr1 (hypocretin (orexin) receptor 1): Hcrtr1<tm1Dgen>/Hcrtr1<tm1Dgen> PMID:22837742
